Organism: Homo sapiens
Source: GenCC gene-disease validity submissions

Genes (1):
- SOX2 (SRY-box transcription factor 2): limited (autosomal dominant, Ambry Genetics); definitive (autosomal dominant, Illumina) PMID:15812812 PMID:16651659; strong (autosomal dominant, Labcorp Genetics (formerly Invitae)) PMID:15240551 PMID:16283891; supportive (autosomal dominant, Orphanet) PMID:24033328; 2 more

Disease: anophthalmia/microphthalmia-esophageal atresia syndrome
Identifier: MONDO:0008799
